messenger ribonucleoprotein complex (GO:1990124)
Mus musculus, miEAA, GO Annotations indirect mature

microRNAs (69):
- mmu-miR-32-5p
- mmu-let-7b-5p
- mmu-miR-3085-3p
- mmu-miR-758-3p
- mmu-miR-665-3p
- mmu-miR-694
- mmu-miR-363-5p
- mmu-miR-3112-5p
- mmu-miR-139-5p
- mmu-miR-1928
- mmu-miR-25-3p
- mmu-miR-206-3p
- mmu-miR-1192
- mmu-miR-222-3p
- mmu-miR-5114
- mmu-miR-466l-3p
- mmu-miR-181a-5p
- mmu-miR-324-3p
- mmu-miR-876-5p
- mmu-miR-329-3p
- mmu-miR-465b-5p
- mmu-miR-882
- mmu-miR-128-3p
- mmu-miR-466f-3p
- mmu-miR-1931
- mmu-miR-1199-5p
- mmu-miR-9-5p
- mmu-miR-367-3p
- mmu-miR-223-3p
- mmu-miR-149-5p
- mmu-miR-362-5p
- mmu-miR-3082-5p
- mmu-miR-3473a
- mmu-miR-136-5p
- mmu-miR-185-5p
- mmu-miR-3089-5p
- mmu-miR-190a-5p
- mmu-miR-15a-5p
- mmu-miR-26a-5p
- mmu-miR-495-3p
- mmu-miR-363-3p
- mmu-miR-1a-3p
- mmu-miR-425-5p
- mmu-miR-301b-3p
- mmu-miR-3087-3p
- mmu-miR-221-3p
- mmu-miR-340-5p
- mmu-miR-186-5p
- mmu-miR-3064-5p
- mmu-miR-804
- mmu-miR-1948-3p
- mmu-miR-362-3p
- mmu-miR-465c-5p
- mmu-miR-129-5p
- mmu-miR-92b-3p
- mmu-miR-92a-3p
- mmu-miR-5135
- mmu-miR-669f-3p
- mmu-miR-679-3p
- mmu-miR-1896
- mmu-miR-297a-5p
- mmu-miR-3470b
- mmu-miR-465a-5p
- mmu-miR-541-5p
- mmu-miR-1964-5p
- mmu-miR-1195
- mmu-miR-17-5p
- mmu-miR-376c-3p
- mmu-miR-30e-5p
